Set: Nephritis
Species: Homo sapiens
Database: Harmonizome dataset CTD Gene-Disease Associations
Link: http://ctdbase.org/detail.go?type=disease&acc=MESH:D009393
Set type: disease
Association: gene-disease associations by manual literature curation
Measurement: association by literature curation

Genes (2214):
HLA-B, PLAU, LGALS9, LGALS3, LGALS1, ALB, TNF, HMGB1, IL10, PTGS2, NOS2, IL1B, CCL2, IFNG, HMOX1, MYC, CLU, EDN1, CXCL2, NFE2L2, IL6, ZFP36L2, PPARG, CYCS, AKT1,
STAT3, IL1A, BAX, CTNNB1, CXCL1, SPP1, ATF4, HSPA1A, TIMP2, AIFM1, CP, PTGS1, VCAM1, ABCC2, SERPINE1, DKK1, RALGPS2, HADH, VEGFA, CASP3, ANKRD1, RELA, VIM, DDIT3, PPARA,
IL4, DUSP1, FOXO1, BCL2, GADD45A, ABCG2, NR3C1, TP53, NQO1, UCP2, SCP2, TGFB1, MAPK9, LOX, S100A9, GCLC, DTYMK, MT2A, DMAC2L, TCF3, FAS, HCK, TNFSF11, COTL1, TIMP3,
S100A8, POLE4, HSD11B2, SOD2, ICAM1, ADM, ABCB1, PARP1, CCN2, CCNG1, SLC4A1, ACSL1, AGT, IRS1, SRXN1, CCNB2, SLC30A1, COL3A1, EGFR, DCN, MMP2, HSPA1B, FANCL, PPARGC1A, CAT,
SLC11A2, SGK1, AK2, CASP9, F3, GHR, CDKN1A, S100A6, GRB2, IGFBP1, HGF, HSPA5, FBLN1, BTG1, KLF4, GSN, CAV1, EIF4G3, RFTN1, PSMA2, CD44, NFKB1, GNAI2, BID, DEGS1,
CYP1A1, STAT6, SSX2IP, HAO1, HMGCR, GCLM, FLT1, HIF1A, S100A11, EGR1, OAT, FN1, ATF3, MT1A, IL2, IGFBP3, HSPA4L, VCAN, SPARC, NMT2, SARS1, STXBP1, FRMD4A, SELP, ZEB1,
TGIF1, MPO, NDFIP1, RND3, NT5E, IGF1, HSPA9, VSNL1, CALR, ATP2A2, LDHA, PLXNA2, GSPT1, SLC12A3, FKBP4, COL4A4, STMN1, CD74, ILF3, HSPA8, BBC3, THBS1, CD36, PTPMT1, ANXA4,
RAC1, GDF15, TOMM20, CYFIP2, MAP4, PRKD3, G6PD, CHUK, PFKFB3, ABCC3, TLR4, FADS1, HERPUD1, NPPB, NFE2L1, STAT1, SLC7A11, HK2, NPPA, XDH, CACYBP, PTHLH, CD55, SLC22A7, TPM3,
TXNIP, KRT8, BAZ1A, GSDME, BIN1, GPNMB, CCND3, H6PD, MAPK8, CDKN1B, IRS2, COL4A1, GATA3, MAPK3, GPX3, PRKAR2B, TBC1D15, SLCO4A1, STK39, SAT1, TGFB2, PKLR, GRN, BAK1, GM2A,
BUB1, MARCKS, PSMG1, COX11, ACTN1, SCNN1A, SHMT2, PSAT1, KAT2B, ETV5, DNAJA2, SUCLG1, CAV2, CXCL8, MAPK1, NABP2, CCNB1, SLC7A5, FASN, COL1A1, LAMB1, AZIN1, GLDC, MAP3K6, MMP13,
AMFR, ACO2, DNAJA1, FABP5, BOK, XBP1, DPYSL2, DCXR, PRKACB, LOXL1, SORL1, F8, BGN, RHOJ, SLC25A12, MGMT, EPOR, LOXL2, HSF1, JUN, SIK1, CYP24A1, S100A4, VARS1, EGF,
APP, YWHAB, RACK1, RPS6KA1, ASPH, IER5, SORT1, CCND1, HDAC1, CKB, CCNA2, CREM, ELOVL6, GSTA2, IGFBP7, CPSF6, NTN4, G0S2, SLC25A24, IL2RA, GLCE, PCBD1, GSTP1, BTG3, PLK4,
ALDOA, SQSTM1, MGP, GTSE1, NR2F1, TRAK2, ASCL2, PHLDB2, RNF144B, PTGR1, B2M, DNAJB9, NRP1, PRDX6, MCM2, FKBP1A, ALDH2, LMCD1, PAICS, HPGD, CSF2, TRIM25, MAPK14, SNX5, ANXA11,
ACADM, EIF2S1, EIF2AK3, SLC22A1, DFFA, MCAM, ABCC4, FCHSD2, GSTA4, PRLR, SLC2A3, NOS1, OGDH, BACE1, UBE2J1, GASK1B, CCNT2, AQP3, PGD, MVP, SLC25A4, HTRA1, SYNCRIP, NAP1L1, PTMA,
GPX1, PALMD, ATP2A3, LMO4, KCNAB1, CDK1, ALAS2, GATAD2B, SQLE, ALDH3A2, TXN2, HMOX2, RAB27A, SLC44A1, FLI1, FOXD1, USP3, GADD45G, MMP9, ATP7A, ECHS1, CALCA, PRKCA, MIF, GSTT1,
CREBBP, RASA3, GTF2H5, JUND, CASP8, GSK3B, NOS3, AQP2, TRIM28, G3BP1, MEF2D, EPS8L2, TLE4, ECI1, DECR1, DUT, ALDH1A2, EZH2, TGFBR2, TDRD7, FOS, BNIP3, TIMP1, PLA2G4A, NFKBIA,
SLC35H1, CASP6, AKAP12, AARS1, MYO5B, ANK1, DCBLD2, KDELR2, RHOBTB3, GPM6A, RAD51, H2AX, TOP2A, IL5, CASP7, ZWINT, ACTA1, TNFRSF11B, GSR, APAF1, MET, EPO, CPN1, EXT1, KIF4A,
ARHGEF2, H2BC4, FBXO9, CBFB, ANXA2, RBP4, CALCOCO2, CYBB, KNG1, LYZ, NDUFA5, DYNC1H1, NAB1, MLLT11, CFD, ENDOD1, GATM, DBI, ADA, MCF2L, SESN1, SCD, PBK, GLRX, FCGR2B,
ERRFI1, GADD45B, ANTXR1, PNN, TGM2, CYP1B1, FABP1, LHFPL6, MCL1, CHAC1, PRDX1, TUBB, TUBB3, EIF2A, TDG, USP11, MED6, LUZP1, TMEM158, S100A1, NUDT4, ARHGEF3, RAB3D, CTSC, DNMT1,
CCN1, TFAM, LMNB1, ALDH1A1, KCTD12, FZD5, AGPAT3, UBE2H, H1-10, IFITM2, RPL22, ANXA1, CD83, STAR, MGST1, SSR3, UBE2D2, SPTLC2, DDX3X, NAV2, SPHK1, SLC26A2, ADAMTS1, TEX10, INSC,
GTPBP6, VEGFC, CAPN2, UGDH, NPY, INSIG1, SLC2A4, RB1, GNG11, UBE2N, ERBB3, ME1, EIF4EBP1, MAOA, DUSP5, BCL2L1, KCNK1, PDCD5, SNX10, ATP2A1, DPYSL3, UBE2B, TJP2, PLEKHF2, EPN3,
DHX33, SINHCAF, NUP50, ZNF207, CSTF2T, PLEKHH2, EZR, AKR1A1, TGFBI, PPP1R1B, SOD1, POR, IMPDH2, KIT, VGF, ADCY7, SVIL, NME4, NBL1, CALM1, RANBP1, EEF1A1, ATAD2, RIOK3, CBLB,
DLC1, HSDL2, PCNA, EIF2AK1, ACTA2, OSTF1, DHX30, NUDT16L1, SAV1, SMAP1, PHF10, SLC19A3, SPAG1, WSCD1, CCND2, ENO1, CDC42, RASA1, RASGRP1, IFI44, ALDH18A1, AK3, ASL, EIF3A, SFXN1,
DDX17, PRKAA1, MSH2, PTP4A1, LCN2, JAK1, PPIB, SP1, PTH1R, TLK1, WNT6, NEK9, REPS1, RELL1, SNRPF, IFT27, FST, MCM5, ID2, MYH7, HSD17B12, EIF3B, ERBB4, SPSB1, POU2F1,
CPT1A, C3, MGLL, TF, PMAIP1, CD14, IFI30, SLC5A3, CSNK2A2, H2BC21, NAB2, ELAVL1, CLTRN, UBR5, TFCP2, RAC3, MICAL1, CXCL5, SERPINA1, AP1G2, CDK2, GPC1, STAT5B, SERINC3, PGM1,
FLNB, SLIT2, CAD, BCAR3, FBN2, ATF1, ATP1A1, IL12B, CTSD, ABCB11, YWHAQ, PLK2, CHI3L1, KRT7, FZD2, ARL6IP5, RRAS2, KYAT3, TMEM86A, SF3B3, SIN3A, NOP16, HSPA12A, MANSC1, FADS2,
EHHADH, EPAS1, ENDOG, PDPK1, HSP90AA1, KYAT1, FGB, SMAD2, HNRNPH1, RAC2, PDLIM1, CELF2, PGRMC1, METAP2, ANP32A, CAST, FOXQ1, EIF4A2, ORM1, REEP1, KLHL13, WBP1, GFRA3, SPCS3, NPC2,
PLS3, ANG, GFRA1, ATP6V1A, CYP2C9, NPHS1, EDN3, FTL, ROCK2, SLC4A4, IFRD1, NOX4, CITED2, CROT, CAMK4, ACTR2, CCDC6, OSBPL10, RPL34, ARHGEF1, PRR16, RIOX2, CFL2, UNC119, FGA,
ABCC1, DNAJB6, ESPL1, PAFAH1B1, CALD1, SLC37A4, PSMC2, SRSF2, GINS2, FDPS, MCM6, NR4A1, SLC40A1, AURKA, PTGIS, PLSCR1, RPS19, PA2G4, MAGOH, ZFP36, HSPE1, SNX6, GOT1, NAPEPLD, SMYD2,
PXK, PIGP, MED14, SEPTIN6, CGNL1, NAV1, MTHFD2L, NLN, BCLAF1, YWHAG, RBM3, MAP1B, LAMB3, MTUS1, KDR, TNFRSF12A, AURKB, DNAJB1, RHOB, SIRT1, INHBA, CAMK2D, LAMP2, TBXAS1, NPR3,
PSMC4, SLC16A6, F2R, MMP14, SLC35F2, CEP170, CAP1, EBNA1BP2, RIPOR2, H2AJ, SH3GL3, DENND5A, L3MBTL3, TK1, CCNE2, SLC16A1, PCSK9, SLC22A2, GNAS, SLC22A8, UNC45A, GPR158, ITGB5, SFRP2, CALB1,
CLIC4, COL5A2, ACTG2, ALDH7A1, SRSF1, TNFRSF1A, CTH, ELOVL5, QKI, DUSP7, DENND2B, CNKSR3, GDPD1, UCHL3, TRIM14, MOV10, GGCX, C1QTNF5, GPR37, ABCB4, SLC22A6, BMP4, TPM1, NCOA3, PSMA4,
CSK, MTR, FOXO3, SLC2A2, PSMB9, PSMB4, HMGA2, ANGPT1, PDK4, THRB, GAR1, ADORA1, SLC3A2, SFXN3, DIXDC1, STMN2, BCL11B, NUS1, PBXIP1, LONP1, GNG12, ECHDC3, KLF6, PSAP, ACADVL,
GEM, POSTN, ADD3, PDGFA, G6PC1, MMP1, SLC8A1, CA3, GAMT, SLC6A6, SLC6A8, ZMAT3, BUB3, FKBP14, NACA, FBXL20, REST, PDCL3, GNB5, PPP4R3B, SRSF7, TM6SF1, CAPN6, RFFL, SNCB,
RCC2, APCDD1, FBXO43, CES2, JUNB, CD47, PIK3R1, GAPDH, DLGAP5, HBEGF, MAP2K3, CASP2, NUCLEOLIN, RUNX1, ACTC1, PLAT, APOA1, NR2F2, BMP6, S1PR1, EIF1AX, KPNA1, CD46, RAB6A, IPO5,
CDC42SE1, KIF18B, TTF2, BACE2, TMEM98, ISOC1, BAZ2B, HNF1B, NR5A2, AK4, MUC1, MYBL2, HSPH1, CEBPG, GPD2, BCAT1, ARHGDIA, ERAP1, SUV39H1, ADSS2, SMARCC1, PLLP, RPRM, KANK1, LRIG3,
PNKD, H2BC12, RERG, MYH14, RAD17, FZR1, TAOK3, EPC1, HEBP1, RGS2, ABAT, PHLDA2, TUBB6, PHLDA3, MED31, PKM, PRKCB, TDRKH, FASLG, PPIA, DGAT1, CENPA, NR1D2, DBP, TRIB1,
CA4, FABP7, VASP, ABI1, SLC25A36, GPC4, CHSY1, RHBDF1, GALNT7, PLSCR4, PPP2R5C, MPRIP, GTF2IRD1, SAMD4A, IRAK3, WIPF1, PHF11, HRAS, TFRC, GPX2, TTK, FHL1, PYGL, UPP1, FGF21,
ECT2, ATP2B1, CEBPB, SREBF1, RARA, PTK2, EPHX2, MYH6, RNF19B, KRT18, ETS2, RBX1, CIRBP, ETV6, LAMC2, MED13L, LPIN1, PPT1, DOCK9, SAMHD1, MACROH2A1, SMARCE1, NPR2, CNDP2, INTS6,
BMAL2, COL4A6, PHLDB1, XIAP, WNT4, VCL, NDRG2, SLC1A5, ADIPOQ, DNAJC9, POLE3, APOB, ARRDC4, STK17A, SSBP1, KDM4B, RORA, PIP4K2A, EPN2, WNT5B, MYO1D, PTX3, MLLT3, SERTAD2, ODC1,
DDX19A, DNAJB12, RPS6KA6, LRRTM1, JADE1, MCM7, IRF7, SLC27A2, MDM2, KEAP1, ASNS, NUP210, PRP4K, SLC39A1, CCAR1, MMP16, GABPB1, PAIP1, WDR26, RETREG1, ASPM, PDIA5, PALM2AKAP2, MICAL2, AGER,
ITGA6, RRM2, DMD, ANGPTL4, PRC1, CDK4, ITGAM, EVL, PGAM2, POLR3K, LRPAP1, KCNK2, HAT1, ADCY9, CTSZ, DOCK8, BMPER, KIF3A, APBB2, BPTF, SEC24D, ELK3, DRAM1, TIAM1, GPATCH4,
ZMYND8, FOXC1, FBN1, TAC1, COL18A1, LPL, EIF5, PON2, CDH1, ACP5, GATA4, HSPB1, RGS4, SST, CCNF, PRDM4, POLDIP3, GNPTG, MIGA1, CNIH1, RPRML, DDHD2, AFAP1L1, DCLK3, TUT1,
ATXN7L1, USP28, GZMM, PCM1, CYP2R1, KCNK5, PIK3C2A, PELO, MFN1, FXYD1, DCTPP1, EPHB2, GNAT1, AIFM2, EHD1, NDUFS8, AGL, MAN2B1, COL5A3, PTER, UBC, HMMR, CST3, NEDD9, EDNRB,
PYCARD, GPAM, RAB3B, LPCAT1, RBM25, BAG2, NUP88, SEC31A, BCAT2, AKT3, TAF9B, CDC42EP3, ACSM3, DDX6, PDLIM5, ELF1, DES, FBP1, KIF2C, HSP90B1, CFB, SMAD7, ASS1, NME1, NDRG1,
TRIM63, ADAM10, SLC25A33, PSMD8, ALDH1L2, PGM2L1, PPP1R2, AMD1, LBR, TUFM, KLF13, NARS1, GNAI3, PPIC, MAP7, LIMCH1, ATIC, PRRX1, TCF12, CENPM, SPAG9, MYO1E, NDUFA3, SLC39A6, PPP1R1A,
COLEC12, PWWP2B, CRTC3, RAN, TTYH1, PAQR6, SNX19, RAD50, PECAM1, MARCHF1, WNT16, NCF1, CCL3, KLF5, CRYAB, FYN, SNCA, BTF3, SLC2A9, SERPINB1, STEAP1, TSHZ1, TAX1BP3, RAB20, PRICKLE1,
UCK2, ATP6AP2, SLC25A13, IKBKB, PCK1, TUBA1A, TAT, C1S, CD9, CXCR4, TMPO, HAL, CBS, GALM, HMGN3, HINT1, DAG1, BRD2, KIF18A, GPR137B, EDEM1, GNL3, TARS1, MBNL1, PAK3,
CUL3, TNIK, IL12A, DDAH2, E2F1, SLC20A1, HSPA2, PLG, DCLK2, SLITRK6, PCGF2, FAM241A, TBC1D12, MAST3, NAXE, NAGPA, SLF2, EPHX1, PDPN, HAVCR1, NDRG4, ARF4, CADPS2, SORBS2, HNRNPAB,
HNRNPR, RABGGTB, COCH, CSTF3, TPR, MYL1, TIPIN, VAMP8, ATP6V1B2, MEX3B, RPL15, SRPX, ITPR2, ARAF, BTG2, CHEK1, ACTB, HOPX, SYNE2, DHX9, B4GALT1, REEP6, PRKCI, RNPEP, SIGMAR1,
MYLK, PPRC1, ADAMTS5, CLDN1, RRBP1, ARHGAP18, GPT, UGT1A6, CYP3A4, HP, GSTO1, PER2, FGFR3, SERPINH1, MCM3, NEURL2, PPP3CB, PAQR4, MEST, SGK2, PZP, ARID3B, SOCS7, DHX40, PLA2G12A,
PLEKHF1, HSPBP1, CCNH, TRAF7, SLC38A4, LIMD1, TTLL5, ARRDC2, SLC25A3, SON, NRTN, ALKBH5, SLC35A4, GRAP, SUCLG2, THADA, KATNA1, LDLRAP1, MLST8, MCM4, METTL8, VDAC1, IGF1R, CDKN2C, PDK1,
MAP2K6, MT3, RPA1, FABP4, TRIM16, EEF1A2, APOM, PFKFB4, CLGN, PPP2R2A, ELOVL3, JPT1, PSMB7, PDGFC, C1QBP, CAVIN2, MTHFD1L, LIMA1, UGT1A1, CLIP1, GAS5, PPM1A, HSD17B4, SLC5A5, MAP3K5,
AKR1C3, SLC22A9, BDNF, CNTF, PPP1CB, GULP1, P2RX4, ANP32E, FZD4, DDX5, EI24, SDCBP, RHOQ, NPR1, ARHGEF7, ELAVL3, PELI1, ADARB1, ACY1, DAPK3, HES6, PTPRO, IQGAP1, RCAN2, PPP1R3D,
BUB1B, MSI1, TRNP1, NOC2L, RASL12, XYLT1, NUP62CL, PSMD9, GPR27, ARHGAP8, PM20D2, C1RL, LRRC8B, COL1A2, CDKN2B, TPI1, RORC, HNRNPA3, RGCC, TNFRSF10B, SULT1C2, CREB1, SCNN1G, NSD2, PPAT,
USP14, FRZB, ABHD2, SCPEP1, MMUT, NNMT, FXYD5, NABP1, HPCAL1, LTBP1, VLDLR, KIF20A, PGR, TNC, UNG, CDKN3, FBP2, ANXA3, PLK1, CCNG2, HFE, HNRNPA1, EMP2, GART, LAMP3,
RARRES1, RHEB, RPL27A, FNBP1, PRKCH, POMC, CDC25B, BPIFA1, VDAC3, VPS28, TRAPPC4, MRPS14, DCP1A, ARX, RNF126, TBC1D17, NEUROG1, CEP41, KLHDC8B, PPP4R3A, ENPP4, MICAL3, AAK1, PTPDC1, FCGR2A,
SERPINA6, TFAP2A, ENG, CA12, SERPINB9, LGMN, NEFL, LGALS8, COL8A1, TMT1A, GPSM2, GSTA5, CADM1, RPA2, ABHD4, TSC1, NET1, SMC1A, SOX11, SLC46A1, SERBP1, TGFB1I1, DSC2, SLC7A7, FADS3,
CAMK2N1, ARPC1B, HNF4A, HSPB6, HMGB2, SLC1A2, CEBPA, YWHAH, NUP85, OMA1, UGGT1, PSMF1, CLDN5, CDK7, HLA-F, GLIPR1, PDHB, MPV17L, KLHL4, CTF1, MRPL40, TSPAN31, DLG1, POLG, MAP4K4,
TPP1, DBF4, CCDC69, CARS1, ATP2B4, SLC25A5, BNC1, TTC17, ZFP90, TMEM65, TMEM68, CLN5, ARHGEF19, NOL7, RNF44, HPDL, LMF1, PRRT1, SYT17, CNIH4, GRAMD1C, TSC22D3, APOA4, LEP, PLA1A,
ARHGDIB, IFNGR2, BASP1, CDCA7, NPY1R, ELL2, ANK3, CHPT1, ETFB, PSMC3, TM4SF1, GRK5, HSPD1, PDGFRA, BIRC3, ARG2, TTC3, COL4A2, LIPA, ITPR1, SORBS1, PDHA1, ERO1A, CXADR, CSAD,
IVD, RPLP0, DAP, TMIGD1, RHOT1, GAL3ST1, MAZ, NUDT21, MFSD6, CYYR1, RNF170, CPA5, UNC93B1, USP39, MCRS1, LYPD6, CENPV, PIGW, MAPKAP1, MSMO1, SYTL4, ATOH8, APOOL, PLCXD2, DHCR7,
MDH2, UGT2B17, CS, GRB14, LMNA, PCDH7, DPYD, TAGLN2, THRA, ILK, TP53I3, BIRC5, SLC23A2, WFDC2, PSMA5, GPAT3, COL12A1, EIF4G1, KPNB1, RETSAT, PLN, RGS3, CCL11, ESD, SPON1,
ASPA, CHORDC1, MAP1LC3B, MTSS1, NOTCH1, CDH2, PLXND1, SEC24B, TASOR, DYNLT1, KCNJ13, PPP1R7, AQR, POP7, DLK2, SKA2, NIT2, RABAC1, ARL2BP, KLHL42, UBL7, KLHL27, PRPF3, GTF3A, SH2D3C,
PUM2, EIF3D, CBR1, CYTL1, ISCU, LARS1, RAB34, USP48, MOSPD2, ESYT1, DHRS7B, GSAP, CBR4, SETD7, RASSF6, LCMT1, ZIC2, ENTPD5, TES, LAMC1, RPL13, FAH, HPSE, MBP, IDI1,
PTTG1, FMO1, CRP, NGF, NRG1, MAP2K1, EGLN1, CRYZ, LY6E, FLNA, BAMBI, NOCT, RAMP1, SPON2, PIGA, EIF4A1, PSME1, MKI67, SLC2A1, TAGLN, HNRNPC, GPR176, GNG3, RTN3, USP24,
SNX25, CARM1, CHST8, TMSB4X, MRPS16, NEGR1, IL20RB, NEK7, COPB1, OGFOD1, KMT5A, COQ2, NPRL3, SS18, BICC1, CLTA, CDKN2A, NLK, GPRASP3, FKBP5, PSMB2, MB, UNKL, DDX25, BCL2L2,
SWAP70, PHC2, ONECUT2, PEX11A, CDC42SE2, XPO7, PNRC1, HAUS7, SELENOW, TPD52, TRIM33, HYI, GGT5, REXO2, SNX24, CYB5B, ARHGAP12, NSMCE4A, TXNL1, CFI, CHKA, SOD3, JUP, TNFAIP8, IFITM1,
ANGPT2, ZBTB16, CFTR, SMC2, TIA1, NAT2, FDFT1, ADPGK, GLO1, MED30, BACH1, TENT5B, FKBP11, H1-4, OGT, DHPS, NIPSNAP2, PPL, EFEMP1, RAB25, SULT1A1, PON1, TUBA4A, LSM5, TLNRD1,
IGSF3, RFLNB, RREB1, MAEA, SYTL5, MAP4K2, ORMDL2, NEU2, MICALL1, PLXDC1, NSMAF, PIGC, SNRPG, SIN3B, SART3, IL1R1, DHFR, LPCAT2, GLOD4, CNPY2, ARHGAP20, BSDC1, RRP15, SNX1, NPY5R,
P3H3, MAK, PACSIN3, FIBP, RASD2, ZMYM6, PRDX2, IRF1, EGR2, ANXA2P1, CD59, CSNK1A1, LGALS3BP, NCAPH, ADK, IDH3A, TNFRSF21, ACKR3, USP2, IGFBP5, TJP1, ZNF592, KIAA0485, ZNF189, GJA1,
COQ8A, RBBP4, SFRP1, IL13RA1, MT1G, PUM1, PSMA1, MYO1B, SHCBP1, TNS1, DLD, ACSL5, RPAIN, ENTPD4, EIF2B1, BRD7, PUS7, HCN2, RASA2, SECISBP2, TRAF3IP2, FN3K, SIK2, SLC4A11, MRPL1,
ARPC5, PCMTD2, USP47, WDR47, SCFD2, SOWAHC, XPR1, MAP4K5, UBASH3B, RAB3IP, LARP4, SCAPER, SAP30L, SMARCAL1, SNRPE, CAPRIN2, CNOT7, CRYBG1, CSGALNACT2, MYO5C, BARD1, PRKAA2, AHCY, GNB1, FGF2,
PPARD, SRM, TMEM97, PIK3CD, TFF3, CDCA2, TRADD, SLC16A3, AKR1B10, CDK6, WIPI1, SDF2L1, CCL20, CLK1, PDGFRB, WARS1, KYNU, HADHB, CSRP1, TNFRSF19, POLB, FBXO5, MYH10, TEX261, SYT7,
CCL26, NDUFB7, FAM3C, USP25, PPP2R2C, IGSF10, SLC7A10, OGFR, EPB41L3, EAF1, RDM1, SLC25A32, ARCN1, FAHD1, RNF125, DOCK11, DDX60, TSPAN33, LPAR6, GALNT11, CCNY, KCTD5, CAB39L, HES2, MYEF2,
NXPH3, ATP6V1H, SOX7, PLEKHO2, COX6B2, NR1I2, HCN3, DMXL2, TMEM38B, RAB38, TMEM106C, BTBD2, CYP27B1, FABP2, UBE2I, PTPRF, HTR3A, SERPING1, MX1, MAL, ELN, PTCH1, PTPRC, NDC80, CYP26B1,
PVR, SERPINA3, SMOX, GSTM1, OGG1, SPP2, PTPN18, UBL3, FSTL3, TMX4, LONP2, MFNG, ADAM15, FBXL5, CGGBP1, TTPAL, FERMT1, FBXO3, IL17RD, OSBPL2, OTULINL, RUNDC3B, SLC22A17, ANKRD28, ADAM17,
GLUL, PCDH17, ZFPM2, PCGF5, HAS2, PLIN3, ALOX15, TALDO1, UTP20, S1PR5, CEMIP2, CKS1B, EBP, TMSB10, LCK, TNFSF9, SERPINF1, SLC39A8, TUBB2A, MAOB, SLC39A14, ADH1A, TEK, HTATIP2, MAP2K4,
TFPI2, INHBB, CAND1, MIP, MMP23B, MIER2, TRIP10, VPS13D, CHKB, M6PR, PRMT3, EOGT, FKBP8, ITGA2, CDH23, SLC6A15, BRD4, ASH1L, EXOSC9, PLS1, IRX1, CLCN7, MRPL23, CHDH, PKN2,
RAB21, NT5C2, LYST, ZBTB6, LRRC8C, PPP2CA, OSR1, COPS4, CREB3L2, HIPK2, SLC6A11, MFGE8, RND1, ICMT, MORC3, NHERF1, ARHGAP45, B4GALT5, PPCS, ATP6V0B, AKAP8L, MDN1, SLC22A4, ZFP36L1, NMNAT1,
TPX2, PNRC2, SLC25A20, UNC45B, CORO1B, PID1, SOX6, SERTAD4, PRRG4, PIK3AP1, CNMD, THSD7B, SHROOM3, CYBA, ADRB1, KIF1B, APEX1, IFNGR1, HBP1, RFC3, RELN, NCAM1, NEDD4L, TFPI, KAZN,
ZNRF1, TPM4, SNAP23, ORC6, PHF6, TGFA, LAD1, ATXN10, NAP1L5, ANXA5, AMPD3, ITPA, PBX3, SMAD4, ARRDC3, TNFRSF9, SLCO4C1, PAX6, SPINK5, CRAT, SLPI, SLC18A1, RPL18A, TMEM33, CDCA4,
CIB2, CUL4B, SPOCK1, RBM15, SRR, PARK7, NDUFC2, HNRNPA2B1, PNPLA2, PHTF1, TMEM47, CRTAP, TTC23, SLC7A6, RIN3, GSTA1, RASGRP2, APBB1IP, CBX6, ARMCX2, SIAE, DYRK3, KDM5A, CHD1, CDK19,
LRPPRC, TTL, CHRND, IMMT, AKAP8, SLC9A7, CLDN23, C2CD2, ZMYM5, ACACA, DUSP6, SOCS1, FTH1, PLOD2, SORD, RNASE4, RBL1, BCL2L11, LHB, MAP2K2, CXCL10, PF4, VPS13B, PFKP, NAE1,
ATF5, RPL14, RCAN1, SPTAN1, NFIB, ATRNL1, GNL3L, ARHGEF6, RBM8A, TXN, AGFG1, KDM6A, EIF5B, RANBP2, HSBP1, TGIF2, PTCH2, PLCD3, DEXI, PDZRN3, CR1L, RHEBL1, NFX1, FXYD6, FEM1C,
DGKZ, APPBP2, RRP1B, NMNAT2, MFAP3L, NAPA, RTN4IP1, SNRNP25, KMT2E, STRIP2, ELMO1, CETN3, TNFSF13B, CMTM7, RHOBTB2, HACD1, ABCB10, TBC1D1, HEYL, PLCL1, PDE8A, HIC1, SAXO6, VAMP5, CYP2U1,
SH3PXD2A, AK5, SLCO2B1, CFLAR, AGTR2, YWHAE, DAB2, MAT2A, GPD1, CCNE1, IL15, FHL2, HLA-E, PPP1R3C, LEF1, TMX1, MRPL13, HNRNPD, LHFPL2, MED13, PSME2, ZMPSTE24, MPC2, RAPGEF3, ERG,
HCLS1, OAZ1, CSTF2, CD3E, TMTC1, PPP1R9A, RCL1, FPR1, CPEB1, MND1, CBLL1, KDSR, PCBP4, WDR6, SPTBN2, APPL2, UFM1, PURB, EXOC6, ROBO4, GOLGA2, TOX, KIFAP3, STRN3, PHF14,
H1-3, INSM1, STARD13, SH3YL1, SHFL, ATAT1, SDC2, DYNLT5, CDO1, ALCAM, EXO1, ACOX1, ZNF555, UGT1A9
